Organism: Homo sapiens
Source: Enrichr library CCLE Proteomics 2020
Set type: proteins with high abundance in a cell line or tissue by mass spectrometry
Resource: https://portals.broadinstitute.org/ccle

Genes (1116):
AAGAB, AAK1, AAMP, AARS1, AASDHPPT, ABCA10, ABCE1, ABCF2, ABCF3, ABHD14A, ABHD14B, ABHD4, ABRAXAS2, ACAD8, ACAP1, ACAP2, ACTR2, ACTR3, ACTR3B, ACYP2, ADA, ADAM12, ADAR, ADARB1, ADRA2A,
ADSL, ADSS2, AFG2A, AFTPH, AGPAT5, AHCY, AHSA1, AK6, AKAP10, AKAP9, AKIP1, ALAD, ALDH16A1, ALDH8A1, ALDH9A1, ALKBH6, ALPK1, AMDHD1, AMPD1, AMPD2, ANKHD1, ANKRD17, ANKRD28, ANKRD49, ANKZF1,
ANP32B, ANP32E, ANXA7, AP3B1, AP3D1, AP3M1, AP4B1, APEH, APOBEC3C, APOBEC3G, APRT, AQP3, ARAF, ARCN1, ARF3, ARFGAP2, ARFGEF1, ARHGAP10, ARHGAP25, ARHGAP30, ARHGAP4, ARHGAP45, ARHGDIA, ARHGEF1, ARHGEF12,
ARHGEF2, ARID1A, ARID5A, ARIH1, ARIH2, ARL2BP, ARMC6, ARMH3, ARPC1B, ARPC2, ARPC3, ARPC4, ARSA, ARSK, ASCC1, ASCC2, ASCC3, ASF1A, ASF1B, ATE1, ATG2A, ATG2B, ATG3, ATIC, ATOX1,
ATP6V1A, ATP6V1C1, ATPSCKMT, ATXN10, ATXN3, AURKA, AVEN, AVL9, B3GALT6, B4GALT3, BACH2, BAK1, BAX, BIN2, BLMH, BOLA2, BPGM, BPNT1, BRAF, BRCC3, BRD9, BRWD1, BSN, BTRC, BUB1,
BUB1B, C2orf69, C2orf76, C5orf22, CA3, CA8, CAD, CAND1, CARD16, CARD8, CARM1, CARS1, CASP10, CASP3, CASP6, CASP8, CASP9, CASTOR2, CBL, CCBE1, CCDC175, CCDC51, CCDC88B, CCDC88C, CCHCR1,
CCM2, CCT4, CCT8, CD320, CD38, CD48, CD53, CDC25C, CDC37L1, CDK5RAP3, CDK6, CDKN2C, CDNF, CEND1, CEP85, CEP97, CGREF1, CHAC2, CHCHD7, CHEK1, CHMP7, CHORDC1, CHUK, CHURC1-FNTB, CIAO1,
CIP2A, CLASP2, CLEC16A, CLEC3B, CLIC1, CLN6, CLP1, CLPTM1L, CLUH, CNDP2, CNN2, CNOT11, CNOT7, COMMD2, COMMD4, COMMD8, COPA, COPB1, COPB2, COPE, COPG1, COPS2, COPS3, COPS4, COPS5,
COPS6, COPS7B, COPZ1, CORO1A, CORO6, CORO7, CPEB4, CPNE3, CPT1C, CRBN, CREBZF, CRLF3, CRTC2, CRYBB1, CSDE1, CSE1L, CSK, CSNK1G1, CTAG1A, CTBP1, CTDP1, CTPS1, CTU1, CTU2, CUL5,
CXorf38, CYBC1, CYTH1, DAD1, DARS1, DCAF6, DCAF8, DCAF8L2, DCHS2, DCK, DCP2, DCPH1, DCPS, DCUN1D1, DCUN1D4, DCUN1D5, DDB1, DDI2, DDOST, DDT, DDX19A, DDX19B, DDX20, DDX59, DDX6,
DEF6, DENND2B, DENND4B, DEPTOR, DESI1, DHFR2, DIS3L2, DMXL1, DNAAF2, DNAJC1, DNM1L, DNM2, DNPH1, DOCK2, DOCK8, DOHH, DPF3, DPH1, DPH2, DPH6, DPH7, DPP3, DPP9, DRG1, DRG2,
DUS1L, DUS2, DUSP12, DUSP23, DVL3, DYNLT3, ECE2, ECPAS, EDC4, EDEM2, EDEM3, EEF1A1P5, EEF1A2, EEF1AKMT2, EEF1E1, EEF1G, EEF2, EEFSEC, EHD1, EHD3, EIF2AK3, EIF2B1, EIF2B2, EIF2B3, EIF2B4,
EIF2B5, EIF2S1, EIF2S2, EIF2S3, EIF3C, EIF3D, EIF3E, EIF3H, EIF3K, EIF3L, EIF3M, EIF4A1, EIF4A2, EIF4EBP2, EIF4G1, ELAC2, ELL, ELMO1, ELOB, ELOC, ELP1, ELP2, ELP3, EMC2, EMC6,
EML3, ENO1, ENOPH1, EPRS1, ERGIC1, ERICH1, ERN1, ETF1, ETFBKMT, EVC2, EVI2A, EVI2B, F13A1, F2, F5, F9, FAAP100, FAF1, FAM114A2, FAM184B, FARSA, FARSB, FASTKD3, FBXL8, FBXO22,
FBXO30, FBXO44, FBXO45, FBXW11, FCHSD2, FDPS, FER, FERMT3, FEZ1, FGD3, FHIP2A, FHOD1, FLAD1, FMNL1, FNTA, FOCAD, FOXO3, FSD1, FSD1L, FTO, FTSJ1, GALK1, GALM, GAN, GAPVD1,
GARS1, GART, GCN1, GDI1, GDI2, GDPGP1, GEMIN4, GEMIN5, GET3, GFI1, GFPT1, GLCCI1, GLDC, GLI4, GMDS, GMPPA, GMPPB, GNB1L, GNG7, GNL1, GNL2, GNPDA1, GNPNAT1, GOLPH3, GPI,
GPN1, GPN3, GPRIN3, GPS1, GPSM3, GPX3, GRAMD1C, GRK2, GRK5, GRK6, GRWD1, GSPT1, GTF2A2, GTPBP1, GYG1, GYS1, HABP2, HARS1, HAUS5, HAX1, HBA1, HBD, HBS1L, HDAC10, HDDC3,
HDHD2, HEATR5B, HECTD3, HELZ, HERC5, HERPUD1, HIP1, HLCS, HM13, HMBS, HMMR, HOMER3, HOOK3, HPDL, HPRT1, HROB, HSP90AA1, HSP90AB1, HSPA14, HSPA4, HTR2B, IARS1, ICAM3, ID1, IDNK,
IFNAR2, IFT25, IGKC, IGLL1, IKBKB, IKBKG, IL16, ILDR2, IMPA1, IMPDH1, IMPDH2, INPP4A, IPO11, IQGAP2, IQSEC2, IRAK1, IRAK4, IRF3, IRF4, ISG20, ITCH, ITFG2, ITGAL, ITGB1BP1, ITGB7,
ITIH2, ITPK1, ITPRIPL2, JCHAIN, JMY, JRKL, KARS1, KATNA1, KCNAB2, KCTD9, KEAP1, KHDRBS2, KIAA0513, KIAA0930, KIAA1328, KIF11, KIF13B, KIF24, KIF2A, KIF3C, KIF7, KLHDC2, KLHDC4, KPNB1, KRIT1,
KTI12, LAMP5, LARS1, LCMT1, LCP2, LDAH, LDLRAP1, LGALSL, LIMD1, LIME1, LMAN1, LPIN3, LRRC58, LSM1, LSP1, LTA4H, LTN1, LTV1, MAD2L1, MAF, MAGEA1, MAGEA12, MAGEA2, MAGEA4, MAGEA6,
MAGEA8, MAGEB1, MAGEB2, MAGEB4, MAGEC1, MAGEC2, MAN1A1, MAN2A1, MAP2K2, MAP2K3, MAP3K3, MAP7D3, MAPK14, MAPK3, MAPK8IP3, MAPKAPK2, MAPRE1, MAPRE2, MAPRE3, MARS1, MARVELD1, MAT1A, MAT2A, MB21D2, MCC,
MCM2, MCM3, MCM4, MCM5, MCM6, MCM7, MCM8, MCRIP2, MDH1, MDM2, ME2, MED18, MEF2C, MEF2D, MEMO1, METTL13, METTL18, METTL5, MGAT1, MICAL1, MIEF1, MIF4GD, MINPP1, MKNK1, MMS19,
MOB1B, MOCS3, MPI, MRPL47, MSH2, MSH3, MSTO1, MTA2, MTM1, MTMR1, MTMR12, MTMR14, MTMR6, MTO1, MTR, MTRR, MYCN, MYH7, MZB1, N4BP1, N4BP2L1, NAA15, NAA20, NAA25, NAA30,
NAA35, NAA50, NAA80, NACC1, NACC2, NAE1, NAGK, NAP1L4, NAPA, NAPSA, NARF, NARS1, NAT1, NATD1, NAXE, NCDN, NCF1B, NCKAP1L, NCKIPSD, NDC80, NDOR1, NDUFA11, NDUFS7, NEK7, NEK9,
NEMF, NES, NEU1, NFATC2, NFX1, NGLY1, NHEJ1, NHERF1, NIBAN1, NIF3L1, NIT1, NKX2-2, NLE1, NMD3, NME7, NMRAL1, NOAZFP, NOB1, NPRL3, NR2C2AP, NRDC, NSD2, NT5C3A, NTMT1, NUDCD1,
NUDT2, OGA, OGFOD1, OGFR, OSTC, OSTF1, OTC, OTUB1, OTUD7B, OTULIN, OXR1, OXSM, OXSR1, PA2G4, PAAF1, PABPC4, PACS1, PACSIN1, PAFAH1B1, PAGE5, PAICS, PAIP2, PANK4, PAPOLA, PARD6A,
PASK, PBK, PCBP1, PCBP3, PCGF1, PCM1, PCMTD2, PDCD6IP, PDE12, PDE4DIP, PDE6D, PDK1, PDXP, PELO, PEX11B, PEX19, PFAS, PFDN2, PFDN4, PFDN5, PGAM1, PGGT1B, PGM2, PGP, PHACTR3,
PHAX, PHKB, PHKG2, PHPT1, PHYKPL, PI4KB, PIF1, PIK3C2A, PIK3C3, PIK3R4, PIM2, PITPNB, PITPNC1, PJA2, PKN1, PLAA, PLCG2, PLCZ1, PLEKHH3, PM20D2, PMVK, PNP, POC5, POLR3C, POLR3E,
POMT1, POP4, POU2F2, PPARG, PPAT, PPCDC, PPCS, PPM1A, PPM1B, PPOX, PPP1R2, PPP1R21, PPP1R7, PPP2CA, PPP2R1B, PPP2R2A, PPP2R2B, PPP3CA, PPP3CB, PPP3CC, PPP4R3B, PPP5C, PPP6C, PPP6R1, PPP6R2,
PRDX2, PRDX6, PREB, PREP, PRG4, PRKD2, PRMT1, PRMT2IP, PRMT3, PRMT5, PRMT7, PRPS1, PRPS2, PRPSAP1, PRPSAP2, PRRC1, PSD3, PSMC2, PSMD1, PSMD11, PSMD12, PSMD13, PSMD14, PSMD2, PSMD7,
PSMD8, PSME2, PSME3, PSMG1, PSMG2, PSPH, PTEN, PTGES3, PTK2B, PTPN18, PTPN6, PTPN7, PUDP, PUS3, PXK, PYROXD1, QDPR, R3HCC1, RAB24, RAB30, RABGAP1L, RABGGTA, RABGGTB, RABIF, RABL2B,
RAC2, RACK1, RAD1, RAD50, RAP1GAP2, RAP1GDS1, RAPGEF4, RASA2, RASAL3, RBKS, RBM38, RC3H1, RENBP, RFWD3, RGN, RGP1, RGS14, RGS3, RIC8A, RIOX2, RNF123, RNF14, RNF181, RNF34, RNH1,
RPA1, RPL10, RPL13, RPL18A, RPL28, RPL32, RPL34, RPL35, RPL35A, RPL37A, RPL4, RPL7A, RPL9, RPN1, RPN2, RPP25, RPP40, RPS11, RPS13, RPS18, RPS2, RPS20, RPS26, RPS3, RPS3A,
RPS7, RPSA, RRM1, RRM2, RTRAF, RUFY3, RUNX2, RUVBL2, RWDD1, RWDD2B, SAAL1, SACK1D, SAR1B, SBF1, SCYL3, SEC11C, SEC13, SEC14L1, SEC16A, SEC23B, SEC23IP, SEC24A, SEC24C, SEC24D, SEC31A,
SECISBP2L, SELENOO, SELENOT, SEMA4A, SENP8, SERGEF, SERPIND1, SETD3, SFMBT2, SH2B2, SH2D2A, SH3BP1, SHC1, SHCBP1, SHPK, SIAH2, SIRAL1, SIRT2, SKA1, SKIC2, SKIC3, SLAMF7, SLC25A20, SLC25A46, SLC2A5,
SLC38A5, SLC38A9, SLCO4A1, SMAP1, SMARCA2, SMARCD2, SMG5, SMG8, SMG9, SNAPC3, SND1, SNX17, SNX18, SNX27, SORD, SOS1, SPAG5, SPCS1, SPCS2, SPCS3, SPG11, SPTA1, SRA1, SRM, SRP54,
SRP68, SRP72, SRPK1, SRPK2, SRPRA, SRPRB, SSR4, SSX1, ST3GAL2, ST8SIA4, STARD7, STAT5B, STK17B, STK26, STK3, STK38, STK4, STRADA, STRIP2, STT3A, STT3B, SUB1, SUPT5H, TARS1, TARS2,
TBC1D17, TBC1D22A, TBC1D9, TBC1D9B, TBCEL, TBCK, TBKBP1, TCF25, TDRKH, TELO2, TEX264, THEMIS2, THG1L, THOP1, THTPA, THUMPD3, TIFA, TIMM8B, TIPRL, TK1, TKFC, TLE3, TMC6, TMCC3, TMED3,
TMED8, TMEM259, TNFAIP8, TNPO2, TNPO3, TOR3A, TP53RK, TPD52, TPRKB, TPST2, TRADD, TRAF2, TRAF3IP3, TRAF6, TRAPPC1, TRAPPC12, TRAPPC13, TRAPPC2, TRAPPC2L, TRAPPC3, TRAPPC4, TRAPPC5, TRAPPC6A, TRAPPC8, TRIM26,
TRIM65, TRIP13, TRMT2A, TRNT1, TSG101, TSLIG3A, TSLIG3C, TSPYL1, TTC12, TTI1, TTI2, TTK, TTLL12, TUBA1B, TUBA1C, TUBA4A, TUBB, TUBB2A, TUBB3, TUBB4B, TUT7, TXNDC11, TXNDC5, TXNL1, TYMS,
UAP1, UBA1, UBA3, UBA5, UBALD1, UBAP2L, UBASH3B, UBE2C, UBE2D2, UBE2G1, UBE2J1, UBE2K, UBE2O, UBE2Q1, UBE2V1, UBE3A, UBE3D, UBIAD1, UBQLN1, UBR2, UFC1, UMPS, UNC45A, UROD, USO1,
USP14, USP15, USP19, USP39, USP4, USP47, USP53, USP7, UTP3, UVRAG, UXT, VARS1, VAV1, VIPAS39, VPREB1, VPS11, VPS13A, VPS13B, VPS26B, VPS28, VPS33B, VPS37B, VPS4B, VPS50, VPS51,
VPS53, VTN, WARS1, WAS, WDR1, WDR37, WDR41, WDR45, WDR54, WDR6, WDR7, WDR73, WDR77, WDSUB1, WNT5B, XBP1, XDH, XIAP, XPNPEP1, XPO5, XPO7, XRN1, XYLB, YOD1, YTHDC2,
YWHAG, ZBP1, ZBTB11, ZBTB38, ZC3H12C, ZCCHC3, ZFAND6, ZFP36L2, ZGPAT, ZNF622, ZNG1A, ZNRD2, ZPR1, ZSWIM8, ZW10, ZZEF1

Gene list: NCIH929 HAEMATOPOIETIC AND LYMPHOID TISSUE TenPx42
